GO term: telomerase activity
Species: Caenorhabditis elegans
Database: Gene Ontology annotations
Description: Catalysis of the reaction: a 2'-deoxyribonucleoside 5'-triphosphate + DNA(n) = diphosphate + DNA(n+1) using an internal RNA template that encodes the telomeric repeat sequence.
Identifier: GO:0003720
Synonyms: telomerase RNA reverse transcriptase activity; telomerase, catalyst
Parent terms: is a RNA-directed DNA polymerase activity
Aspect: molecular function
Evidence codes: IEA electronic annotation

Genes annotated directly (1):
- trt-1 (Telomerase reverse transcriptase): enables, IEA
